Organism: Homo sapiens
Source: Human Phenotype Ontology gene annotations

Genes with this phenotype in their diseases (1):
- ZIC3 (Zic family zinc finger 3): heterotaxy, visceral, 1, X-linked (OMIM:306955, 1/11)

Phenotype: Posteriorly placed anus
Posterior malposition of the anus.
Identifier: HP:0012890
Parent terms: is a Ectopic anus
